Organism: Caenorhabditis elegans
Source: Gene Ontology annotations
Aspect: biological process
Evidence codes: IBA biological aspect of ancestor

Genes annotated directly (1):
- T27F6.6 (Putative neutral sphingomyelinase): involved in, IBA

Further genes annotated to more specific terms (9):
- sms-3
- sms-5
- sms-2 (Phosphatidylcholine:ceramide cholinephosphotransferase 2)
- R05D11.9
- asm-2
- asm-1
- F53B1.2
- asm-3
- sms-1 (Phosphatidylcholine:ceramide cholinephosphotransferase 1)

GO term: sphingomyelin metabolic process
The chemical reactions and pathways involving sphingomyelin, N-acyl-4-sphingenyl-1-O-phosphorylcholine, any of a class of phospholipids in which the amino group of sphingosine is in amide linkage with one of several fatty acids, while the terminal hydroxyl group of sphingosine is esterified to phosphorylcholine.
Identifier: GO:0006684
Synonyms: sphingomyelin metabolism
Parent terms: is a phospholipid metabolic process; is a sphingolipid metabolic process
Child terms with annotated genes: sphingomyelin catabolic process (4); sphingomyelin biosynthetic process (5)
